HESX1 (HESX homeobox 1)
Homo sapiens, ChEA3 tissue library, innate immunity

Content: genes co-expressed with the factor in samples of this tissue

Co-expressed genes (300):
USP18, CMPK2, DHX58, IFIH1, ANO7L1, MX2, EPSTI1, HERC5, PDGFRL, CGAS, HERC6, IFIT3, IFIT1, IFI44, TDRD7, RTP4, MX1, NT5C3A, BLZF1, TRIM5, IFIT5, RTCB, RIGI, PI4K2B, IFI35,
CNP, XAF1, OAS1, MASTL, DTX3L, SHFL, PHF11, CASP10, NCOA7, TOR1B, DYNLT1, PARP14, PLSCR1, PML, STAT2, PARP12, CMTR1, PNPT1, RSAD2, OASL, TNFSF10, ATP10A, OAS2, CR1L, TRIM22,
IL15RA, RNF19B, SLAMF7, XRN1, MOV10, DDX60, GTPBP1, ZNFX1, TLK2, ISG20, CASP7, NMI, PARP9, TMEM62, SAMD9, GMPR, IL27, APOL1, TRIM26, CD38, SP100, CXCL11, IFIT2, C17orf67, BATF2,
ETV7, HDX, RBCK1, TAP1, OAS3, RPS6KC1, SLFN12, HAPLN3, SP110, TMEM106A, HELZ2, SP140L, GCH1, CSAG3, ZBTB42, C3orf38, NOD1, SLC25A28, CHRNB1, GBP1P1, ACOD1, ZNRF2, APOL6, EIF2AK2, KCTD14,
RDH14, FBXO6, DUSP5, RELA, ATXN7L1, BCL2L13, IGFBP4, PARP10, GPR132, HLA-F, TMEM268, OSR2, STX17, CFLAR, RUBCN, APOL2, IL10RA, MCOLN2, AIM2, TENT2, SOCS1, IFITM3, TGM1, CXCL10, RIPK1,
TRADD, MICB, STIMATE, IFI44L, ZNF277, RP5-966M1.6, EXOSC9, KIR2DL4, CD274, MEFV, LAP3, RNF114, CD40, PANX1, EXT1, IL7, ABTB2, RP11-1036E20.7, PSMA2, UBE2Z, FAM177A1, SAMD9L, TRAF1, NECTIN2, SERPINB9,
LRRC32, PXT1, SLC38A5, CD80, TRIM25, TRIM14, PPP2R2A, UBE2L6, BLVRA, TRANK1, STIMATE-MUSTN1, N4BP2L1, CTNNBL1, CSAG1, TENT4A, IRF2, GS1-114I9.3, CDC42EP2, CYRIA, N4BP1, C19orf12, HLA-K, SMTNL1, RNF144B, GTF2B,
RBM43, TMPRSS13, IL15, DDX60L, GPR180, AMBRA1, SSTR2, BAZ1A, TRIM21, DCP1A, RNF31, RBM7, TMEM140, ITPKC, AIDA, SIGLEC1, HCG4P11, GJA4, ARID5A, PHACTR4, STAT4, TAP2, PRPF3, CDC73, MMAA,
IFITM1, EDARADD, CCSER2, IFI27, HIRA, ARL5B, TNFSF9, DNAAF1, TNFSF13B, PRLR, PTGIR, NEURL3, ITIH4, NFKB1, ACOT9, TSPAN33, FUT4, INTS12, CYP7B1, OTUD4P1, SPATS2L, BCL2A1, CYLD, RP11-686D22.3, GBP1,
OXTR, JAK2, NAPA, WBP4, NOCT, BCL2L14, C21orf91, RP11-726G1.1, EHD4, BIRC2, PGM5, GBP4, FFAR3, RND1, DDX52, CCL5, STAT3, TNFAIP3, TICAM2, FBXO39, CASP5, GBP3, GBP7, MUC1, IL1RN,
ZC3HAV1, ELMO2, NBN, CBLN3, TRAFD1, TRAF3IP2, PTX3, RAB29, BAG1, PARP11, ADPRS, ARHGEF11, IFIT1P1, CCNJ, GPR141, IRF7, RNF213, LAG3, IL10, RP2, C4orf33, ANTXR2, KIAA0040, TICAM1, TEC,
TRIP10, JADE2, PELI1, IFI6, BTN3A3, ELK1, XBP1, CREM, ACOX3, TMEM50A, DENND4A, STX5, TRIM34, SLFN5, BLACE, SERPINB1, PNRC1, SRGAP2, RNF115, IDO1, RUMY1, CFB, MAML2, RHCG, FSD1L
